Transcription factor: OPI1 (transcriptional regulator OPI1)
Organism: Saccharomyces cerevisiae
Source: TFLink, small- and large-scale evidence

Targets (320):
MMP1, SRO77, MET16, FAA2, GPD2, CSR1, RRP3, STE2, GSY2, ZTA1, MBF1, TAF9, RTN2, CKA1, BRR1, UME6, BSC1, KSS1, ITR2, HMS1, CDS1, GCV1, IDH1, ADE4, PCL2,
CRP1, PEX13, FLO1, RIX1, SKS1, CYT1, ERG11, OLE1, MET3, ASF1, MCD4, FUS1, PBI2, YHB1, SNA3, BIO5, IFH1, NIT3, PCL1, SAH1, DCS1, PEX2, OXR1, ARC35, SAM3,
DPP1, SNX3, GLK1, ELO2, GAD1, TCD2, ATM1, SYM1, HIS2, CCS1, PHO84, IME1, PEX31, YAF9, URA8, UBX6, NET1, HXT5, FAR8, HVG1, TRM2, MSC7, TPO4, GGC1, PHD1,
VTC3, GOR1, FHN1, LAP3, RAD59, DCP1, OAZ1, VTA1, WTM1, HXT6, USB1, SPE3, GUT1, ZWF1, INO1, IDP2, MCH5, MRP10, DDR48, CPR6, CWP2, CUP1-1, PSD1, SSL2, GTR1,
SAM2, PAH1, OPI1, GPX2, EPT1, MET14, ACC1, VHT1, CTA1, UGA2, SLH1, TCA17, PWP1, HUA2, FLO11, ECM9, ADH5, HNM1, INH1, HNT3, MSB2, ARE2, IPT1, ARP10, SNQ2,
CDC21, YIP3, KNH1, ATF1, AGA1, USE1, RHO2, YOX1, COX5A, DPH5, RIT1, DBF20, MDJ1, ENB1, PRE5, ACO1, YCK2, NRG2, ATG36, XPT1, CQD2, PGS1, IRA2, FOL1, GAL4,
LGE1, HPF1, ITR1, KIN1, QCR6, STB3, COX12, ICT1, NOP58, CUR1, ERO1, ETR1, GLE1, NDE1, HXT7, SSL1, PHO81, INO4, TIS11, ATG17, RNH203, AYR1, PDH1, ZPS1, MIX23,
NPA3, OPY1, PRE6, HBT1, CUP1-2, AMS1, HNT2, ARN2, DCS2, DPB4, SWI1, SCS7, ARN1, VHS1, ERG28, DYS1, ERG20, FAA4, PMA1, CWP1, ZIM17, SIL1, SIP3, PRY1, SDH4,
FIT3, CAR2, EKI1, PHO8, ATG19, SPI1, IZH2, SOD1, ATP8, MDH1, YAK1, ALD6, HSP31, HSP10, COP1, RET1, FRE2, CHO2, RSN1, FAS2, LSM3, UGP1, ACA1, RFS1, STE3,
NUC1, MIG2, SIC1, DSE3, RSF1, CSC1, SAC6, YEF1, HFD1, AQR1, SSN3, PET9, ARG4, EMI2, GOS1, HTD2, PAU10, RPN10, TSA1, CAP2, DUG3, TNA1, FIT2, SRV2, RRT6,
OPI10, CWC22, FLO8, IZH4, NOG1, URA7, PDR10, SAM1, NEM1, ERJ5, OPI3, MSC2, SPR1, HAC1, MRP8, HXT4, YPD1, TAF11, ICP55, SMB1, MET6, DML1, PRM4, SIT1, POR1,
MUP3, CKI1, SOL1, CLC1, FES1, YOP1, ATF2, AAH1, FAS1, WTM2, TLD1, AVT4, RAS2, MET10, TAZ1, DOG1, PDR17, RPS9A, YHC1, TFS1, INO2, ELO1, ZEO1, MNN4, VPS4,
FRE3, CAP1, EHT1, TDH2, UPS2, TPM1, CLN1, AGX1, LYS9, TSA2, MET5, KTR6, CHO1, LPP1, SEN15, SBP1, SNF11, AFI1, POS5, SMC2
